# Slc20a2

Organism: Mus musculus
Source: miEAA, miRTarBase mature

microRNAs (2):
mmu-miR-758-3p, mmu-miR-7b-5p
